FTO
Homo sapiens, miEAA, miRTarBase mature

microRNAs (31):
- hsa-let-7b-5p
- hsa-miR-1225-3p
- hsa-miR-1233-3p
- hsa-miR-1273h-5p
- hsa-miR-30b-3p
- hsa-miR-30c-1-3p
- hsa-miR-30c-2-3p
- hsa-miR-3122
- hsa-miR-3689a-3p
- hsa-miR-3689b-3p
- hsa-miR-3689c
- hsa-miR-3913-5p
- hsa-miR-4266
- hsa-miR-450a-1-3p
- hsa-miR-4641
- hsa-miR-4695-5p
- hsa-miR-4738-5p
- hsa-miR-4768-3p
- hsa-miR-4779
- hsa-miR-6134
- hsa-miR-6513-5p
- hsa-miR-6731-5p
- hsa-miR-6779-5p
- hsa-miR-6780a-5p
- hsa-miR-6788-5p
- hsa-miR-6807-5p
- hsa-miR-6878-5p
- hsa-miR-7977
- hsa-miR-8060
- hsa-miR-8085
- hsa-miR-887-5p
